Organism: Canis lupus familiaris
Source: Gene Ontology annotations
Aspect: molecular function
Evidence codes: IBA biological aspect of ancestor; IEA electronic annotation

Genes annotated directly (1):
- PHYH: enables, IEA; IBA

GO term: phytanoyl-CoA dioxygenase activity
Catalysis of the reaction: 2-oxoglutarate + O2 + phytanoyl-CoA = 2-hydroxyphytanoyl-CoA + CO2 + succinate.
Identifier: GO:0048244
Parent terms: is a 2-oxoglutarate-dependent dioxygenase activity
